Organism: Homo sapiens
Source: Harmonizome dataset DISEASES Text-mining Gene-Disease Association Evidence Scores
Set type: disease
Association: gene-disease associations from automated text-mining of biomedical literature
Measurement: association by text-mining

Genes (309):
CA8, ITPKC, CRP, CD4, CD79A, TNF, S100A12, PTCRA, ITGAE, ALB, CD68, HSF4, FOXP3, IL6, FCGR2A, MVK, PELI1, IL10, MPO, VWA7, CNPY4, HSPD1, BLK, LYZ, IL2RA,
MMP9, IL12RB1, S100A9, SMUG1, PRF1, MLN, CD209, SNX24, IL1B, IFNGR1, CCR7, CD86, SELE, ITGAM, CXCL10, CCL3L1, ICAM1, CD40, CX3CR1, CCL21, CLEC4C, PPP1R14C, GOT1, GOT2, CCL2,
MEFV, TRAFD1, EXOSC5, NAALADL2, CCR2, HAVCR1, CD19, CD8B, S100Z, CD69, TNFRSF1A, SELL, TG, LNX1, CYBB, IL18, TLR2, IL1A, HLA-DOB, SULT4A1, MMP3, CD180, IL1RN, IRAK4, FAM167A,
SRCIN1, RAB4B, KCNN2, BAG6, PRTN3, CD8A, IL4, FCGR2B, AP4E1, EPSTI1, FSCN3, FAP, TLR4, IL2, CD22, FSCN1, TIMP1, CD80, MYD88, SLC11A1, ELANE, FSCN2, CD5, C1QB, AGER,
CSMD3, ACE, PLEK2, NCAM1, TIA1, CLNS1A, PCP2, TACC3, ITGAL, RPS8, CMAHP, CAMK2D, RETN, CASP3, RIN2, TNNI3, VCAM1, TBX21, BATF3, CLEC5A, SCD5, TNFRSF1B, LAMP3, CD1C, CD163,
CDK5RAP3, CCL22, CD83, HP, CD47, SELENOI, CTLA4, HPR, HLA-DRB3, IL21R, CCR5, GZMB, ABHD16A, F3, PLAT, GRIN3A, ELP2, FTL, FTH1, VEGFD, NFAT5, CCL19, CD276, DERA, B3GAT1,
CD59, S100A13, COPB2, PTPRC, TCTA, ACKR3, ADM, CXCL9, LTBR, NLRP3, EHD1, U2AF2, CAT, FCRL4, SP140, CD177, TNFRSF8, NOD2, FCGR1A, IL17A, ERAP1, LY96, TSPO, TARP, HLA-C,
FLNA, SUCLG2, CD40LG, SEMA6A, IL12B, SPEG, CD84, MMP24, LCK, CD5L, FASLG, USP6, GPAT3, TFRC, PHYH, PMF1, KLK3, F8, RDH11, CXCL13, BET1, GATA3, MIF, MADCAM1, RAG1,
CYBA, ARSI, IFI44L, SIRPA, HLA-B, LBP, FRG1, GGT1, ZNF135, VIPR2, F2, TGFBR2, IFNE, TPTE, FEZF1, HNRNPL, VWF, PDLIM7, DNASE1L3, CLMP, FEZF2, MICA, S100A6, TOX, ITGA4,
TNFSF13B, TGFB1, FLOT2, MMP8, PRRC2A, FSTL1, ALPG, ALPP, ALPL, CCL4, MMP2, PGM1, KSR1, TLR9, NOD1, GPANK1, HMOX1, IFITM3, MMP12, NCF2, CLEC3A, AMT, CLEC2B, APOA1, SEPTIN1,
MSH5, CD74, MN1, PLS3, BHLHE41, IFI27, MMP28, DOCK8, CLEC10A, WEE1, IL18RAP, HRH2, FGG, UBE2K, TOB1, AIM2, TAB1, SLC25A16, CEACAM1, TPH2, SERPINA3, ULBP1, LUM, ERBB3, SUMF2,
GUSB, IL5, STAT3, GLB1, DPT, SERPING1, BTK, LGALS3, ICAM3, OPCML, TNFRSF18, CSMD1, BTNL2, B2M, CD14, REV3L, LTA, MTSS1, ZFHX3, SELP, TIMP2, TLR5, NAAA, SNORA29, HSPA1L,
CARD17P, LAT, NTM, MMP26, PDCD1LG2, SMAD3, HMGB1, RETNLB, PIDD1

Gene list: lymph node disease
